MSC (musculin)
Homo sapiens, ChEA3 tissue library, retina

Content: genes co-expressed with the factor in samples of this tissue

Co-expressed genes (300):
CCN2, BMP1, LOX, IGFBP7, GATA6, PDLIM7, FSTL1, SPOCD1, COL4A2, CHPF2, CPA4, PHLDA3, GALNT2, GLIPR2, TXNDC5, PXDN, MRC2, COL4A1, CDKN1A, ACTBL2, BBC3, SPEG, BAX, LRRC17, MMP14,
RPL24P8, TAX1BP3, ANTXR1, IKBIP, ALDH1B1, PEAR1, EXT1, LRP1, LAMP1, CALD1, ADAMTS12, PHLDB1, FHL3, ARSI, TRIM5, CAPN2, DCBLD1, SEC24D, EVA1A, GBP1, GLIPR1, FRMD6, SSH1, SMAD7, ACTN1,
VIM, ZMAT3, GPC1, FBN1, ELK3, COL5A2, QSOX1, MAMDC2, TMEM165, LTBP2, ITGB5, LAMB1, HMCN1, FAP, DAPK3, LAMC1, CTTN, ATOSB, CCDC9B, PARVA, ADAM9, MYL9, LOXL2, PLPP4, PTK7,
FAS, TAGLN, TPM4, NEXN, CDKN2B, ZYX, ITGB1, EPYC, SERPINH1, FAM114A1, DCBLD2, FN1, REXO2, GPX8, NDST1, RSU1, CKAP4, EFEMP2, DACT1, CHSY1, CAP2, MICALL2, CD151, MXRA8, TPM1,
CCDC80, FKBP9, LTBP3, SLC22A3, BDNF, ID3, PLK2, P3H2, UCN2, PLOD2, RHBDF1, CTXN1, RBM24, PLA2G15, TGFB1I1, HS3ST3A1, SPSB1, GNPTAB, ZNF703, FKBP10, RRAS, EDEM1, TNFRSF10D, UACA, SH3RF2,
KLHL5, C5orf46, CDK2AP1, NR2F2, CERCAM, ALCAM, POLD4, ACTN4, PAWR, LIMS1, TPM2, TRAM2, MGAT4B, PDGFC, EVA1B, CLCF1, TENT5A, LZTS2, CCDC71L, TMEM43, GBP3, RAB44, TUBB6, TMEM256-PLSCR3, AMTN,
AC093616.4, FZD2, CD99, MYDGF, TMEM217, SYNPO, TMEM263, LRP10, ADAMTS15, ADAM19, COL4A4, AJUBA, RAI14, CNN3, CTB-60B18.22, ATP10A, PRSS23, EHD2, TNS3, SERPINE1, IGFBP3, DRAM1, TAGLN2, PALLD, TRIM8,
EDN1, MBOAT7, GNG12, FLNA, CCN1, TNFRSF10B, SPARC, ECM1, SLC75A1, IKBKE, SRPX2, HDAC7, TP53, EDEM2, ITGA11, ANO10, TEAD1, PTGER4, TGOLN2, HSPG2, ADAM12, NRK, PAPSS2, PDLIM2, STEAP3,
CSF1, GASK1B, ARL14, FOXC2, MYL12A, FHL2, HIC1, ERGIC1, PPP1R9B, TNFRSF12A, NEK6, HSP90B1, OPN3, RPS27L, CSN3, STK38L, PDIA6, SUSD5, PALM2AKAP2, PLOD1, SH3BP4, CHST3, B4GALT1, VCL, DAB2,
TSLP, MSANTD3, TEAD3, POFUT2, ZNF503, TRAM1, MOXD1, DLC1, PDCD1LG2, BNC2, FDXR, KANK2, PAPPA, MSRB3, LUZP1, MYLK, TAF7L, VAMP5, TLN1, MYH9, C5orf15, IZUMO1R, GBE1, PDLIM1P4, LAMA4,
FKBP14, RAB13, TGFB2, ANKRD1, IFNE, COL12A1, PLOD3, SYPL1, TMEM87B, ARPC5, RASSF7, ARHGEF10, SELPLG, TSPAN2, EIF2AK4, CLMP, DYNLT4, LOXL1, DMPK, ANXA5, COL7A1, CST6, PPP1R13L, WDR1, DEGS1,
ACTR2, CALU, SLIT3, ZNF469, INHBA, TWIST1, INSYN2B, ZDHHC8, MAP7D3, IL12A, PARP4, MYL12B, CLIC4, TNFRSF10C, ZDHHC7, ANTXR2, PSMD4P1, SRPX, TICAM2, ENC1, RRBP1, ARPC2, BAG3, TNFRSF1A, CRIM1
